Disease: Aortic Aneurysm
Species: Homo sapiens
Database: DisGeNET, all sources
UMLS: C0003486
Class: Disease or Syndrome

Score 0.3 or more (7):
EFEMP2, TGFBR2, AGT, MMP9, LOX, SMAD3, SKI

Score 0.1 to 0.3 (57):
- SERPINE1 (serpin family E member 1)
- KLF15 (KLF transcription factor 15)
- ACTA2 (actin alpha 2, smooth muscle)
- ATP7A (ATPase copper transporting alpha)
- ELN (elastin)
- FBN1 (fibrillin 1)
- AOC3 (amine oxidase copper containing 3)
- MYH11 (myosin heavy chain 11)
- SMAD6 (SMAD family member 6)
- MT-CO2 (mitochondrially encoded cytochrome c oxidase II)
- FBLN5 (fibulin 5)
- ADAR (adenosine deaminase RNA specific)
- APOE (apolipoprotein E)
- ARF1 (ARF GTPase 1)
- BCR (BCR activator of RhoGEF and GTPase)
- CHRNG (cholinergic receptor nicotinic gamma subunit)
- COL1A1 (collagen type I alpha 1 chain)
- CRKL (CRK like proto-oncogene, adaptor protein)
- FBN2 (fibrillin 2)
- FLNA (filamin A)
- FLNB (filamin B)
- HGD (homogentisate 1,2-dioxygenase)
- MAP1B (microtubule associated protein 1B)
- MT-CO1 (mitochondrially encoded cytochrome c oxidase I)
- MT-CO3 (mitochondrially encoded cytochrome c oxidase III)
- MT-ND1 (mitochondrially encoded NADH dehydrogenase 1)
- MT-ND4 (mitochondrially encoded NADH dehydrogenase 4)
- MT-ND5 (mitochondrially encoded NADH dehydrogenase 5)
- MT-ND6 (mitochondrially encoded NADH dehydrogenase 6)
- MT-TF (mitochondrially encoded tRNA phenylalanine)
- MT-TH (mitochondrially encoded tRNA histidine)
- MT-TL1 (mitochondrially encoded tRNA leucine 1 (UUA/G))
- MT-TQ (mitochondrially encoded tRNA glutamine)
- MT-TS1 (mitochondrially encoded tRNA serine 1 (UCN))
- MT-TS2 (mitochondrially encoded tRNA serine 2 (AGU/C))
- MT-TW (mitochondrially encoded tRNA tryptophan)
- MYH3 (myosin heavy chain 3)
- MYLK (myosin light chain kinase)
- MAPK1 (mitogen-activated protein kinase 1)
- PTEN (phosphatase and tensin homolog)
- ALDH18A1 (aldehyde dehydrogenase 18 family member A1)
- TGFBR1 (transforming growth factor beta receptor 1)
- RNASEH2A (ribonuclease H2 subunit A)
- ARFGEF2 (ARF guanine nucleotide exchange factor 2)
- TREX1 (three prime repair exonuclease 1)
- TAB2 (TGF-beta activated kinase 1 (MAP3K7) binding protein 2)
- NEDD4L (NEDD4 like E3 ubiquitin protein ligase)
- SAMHD1 (SAM and HD domain containing deoxynucleoside triphosphate triphosphohydrolase 1)
- SLC25A24 (solute carrier family 25 member 24)
- RIN2 (Ras and Rab interactor 2)
- ERMARD (ER membrane associated RNA degradation)
- NOD2 (nucleotide binding oligomerization domain containing 2)
- IFIH1 (interferon induced with helicase C domain 1)
- RNASEH2B (ribonuclease H2 subunit B)
- RNASEH2C (ribonuclease H2 subunit C)
- C12orf57 (chromosome 12 open reading frame 57)
- TMTC3 (transmembrane O-mannosyltransferase targeting cadherins 3)

Score below 0.1, mostly text-mined (214):
MMP2, ACE, NOTCH1, SPP1, ACTB, ALOX5, COL3A1, IL10, HIF1A-AS1, AGTR1, F10, HIF1A, IL6, MMP3, TGFB1, TGFB2, THBS1, TLR4, ANGPT2, CAT, CD38, CDKN2B, CTSK, HBEGF, EGF,
FN1, GPT, TNC, LGALS3, SMAD2, REN, CCL4, STAT3, VEGFA, MSC, KLF4, ATG5, TSHZ1, MIR126, MIR143, MIR145, MIR29B1, MIR29B2, TP53COR1, ACVRL1, AKT1, AQP1, AR, BICD1, BMP2,
VPS51, CASP4, CD68, CDH5, CDKN2A, CGA, LTB4R, COMP, CRP, MAPK14, CST3, CTNNB1, CTSL, CTSS, DECR1, DNMT3A, EDN1, EGR1, ERBB2, ESR1, EZH2, FCGRT, MTOR, GAA, GAPDH,
GCG, GLI2, GTF2H1, HDAC1, HLA-DRB1, HP, HSPD1, IFNA1, IFNA13, IFNG, IL1B, IL1RN, IL2, IL4, IL6R, CXCL8, CXCR1, IL13, IL17A, KLK1, KRAS, LEP, LOXL1, SMAD4, MAS1,
FOXO4, MMP1, MMP14, MMP17, MPO, MYH10, NFKB1, NOS3, NRAS, TNFRSF11B, PCYT1A, PECAM1, PLG, PPARG, CTSA, MAPK8, PTGS2, RASA1, RBBP8, RGS1, S100A9, S100A12, CCL2, CCL20, SLPI,
ADAM17, TAGLN, TRBV20OR9-2, TGFB3, TIMP3, TNF, TP53, CRISP2, TSC2, TYMS, TYRP1, UCP2, UMOD, VIM, TRPV1, XBP1, XIST, ZIC3, SQSTM1, MBD4, MBD2, TRIP13, ADIPOQ, NTN1, AIM2,
CCL4L2, RGS6, RBM8A, HDAC5, PDPN, KHDRBS1, LYVE1, ADAMTS5, ADAMTS7, PTENP1, ANGPTL2, SMUG1, NUP62, ARIH1, PRPF31, PYCARD, UHRF1, NOX4, SOST, DCTN4, SLC25A37, IL23A, MED18, CHDH, RETN,
TBX20, RTN4, TSPYL2, FSD1, COQ8B, PDGFD, SLC2A10, MAP1LC3B, FSD1L, SPATC1L, SPZ1, ARHGAP18, OSR1, PRSS55, AAT1, IS1, BTBD8, PPP1R42, CCL4L1, KRTDAP, MIR122, MIR148A, MIR155, MIR195, MIR21,
MIR22, MIR221, MIR29A, MIR30C2, RNASE13, MIR483, MIR574, CDKN2B-AS1, LOC100506472, PTENP1-AS, RNU6-2, MIR222HG, CERNA3, MTCO2P12
